# GRM6

Organism: Homo sapiens
Source: Harmonizome dataset Pathway Commons Protein-Protein Interactions
Set type: interacting protein
Association: protein-protein associations from low-throughput or high-throughput protein-protein interaction data
Measurement: association by data aggregation

glutamate receptor, metabotropic 6. L-glutamate is the major excitatory neurotransmitter in the central nervous system and activates both ionotropic and metabotropic glutamate receptors. Glutamatergic neurotransmission is involved in most aspects of normal brain function and can be perturbed in many neuropathologic conditions. The metabotropic glutamate receptors are a family of G protein-coupled receptors, that have been divided into 3 groups on the basis of sequence homology, putative signal transduction mechanisms, and pharmacologic properties. Group I includes GRM1 and GRM5 and these receptors have been shown to activate phospholipase C. Group II includes GRM2 and GRM3 while Group III includes GRM4, GRM6, GRM7 and GRM8. Group II and III receptors are linked to the inhibition of the cyclic AMP cascade but differ in their agonist selectivities. [provided by RefSeq, Feb 2012] (NCBI Entrez Gene Database, 2916)

Genes (8):
- GNAO1 (G protein subunit alpha o1)
- GRK1 (G protein-coupled receptor kinase 1)
- GRK2 (G protein-coupled receptor kinase 2)
- GRK3 (G protein-coupled receptor kinase 3)
- GRK4 (G protein-coupled receptor kinase 4)
- GRK5 (G protein-coupled receptor kinase 5)
- GRK6 (G protein-coupled receptor kinase 6)
- GRK7 (G protein-coupled receptor kinase 7)

Link: http://www.ncbi.nlm.nih.gov/gene/2916
